Organism: Mus musculus (genes given as human orthologs)
Source: Harmonizome dataset MPO Gene-Phenotype Associations
Set type: phenotype
Association: gene-phenotype associations from phenotyping studies of knockout mice
Measurement: association by various assays depending on phenotype

Genes (18):
NR3C2, SLC4A4, VAMP8, NCF1, MYH11, ELN, GJA5, WNK4, VAV2, VDR, AGT, ACE, NOS3, SLC12A1, VAV3, CYP11B1, TGFB1, AGTR1

Gene set: increased circulating renin level
An increased level of renin (PRO:000013883) in the blood. (Human Phenotype Ontology, HP_0000848)
Link: http://www.informatics.jax.org/searches/Phat.cgi?id=MP:0003352
